# chylomicron retention disease

Organism: Rattus norvegicus
Source: Rat Genome Database disease ontology annotations
Evidence codes: ISO sequence orthology; ISS sequence or structural similarity

A lipid metabolism disorder characterized by malnutrition, failure to thrive, growth failure, vitamin E deficiency and the absence of chylomicrons and apolipoprotein B48 post-prandially. It has an autosomal recessive inheritance pattern and has material basis in mutations in the SAR1B gene on chromosome 5q31.1.

Genes annotated directly (3):
- Dcdc2a (doublecortin domain containing 2a): ISO from ClinVar PMID:25741868
- Pitpna (phosphatidylinositol transfer protein, alpha): ISS from MouseDO
- Sar1b (secretion associated, Ras related GTPase 1B): ISO from CTD; ISO from OMIM; ISO from ClinVar PMID:12692552; 1 more

Identifier: DOID:0060357
Synonyms: ANDD; Anderson disease; Anderson syndrome; CMRD; hypobetalipoproteinemia with accumulation of apolipoprotein B-like protein in intestinal cells; lipid transport defect of intestine
Parent terms: is a hypobetalipoproteinemia; is a Malabsorption Syndromes
